allantoinase activity
Xenopus laevis, Gene Ontology annotations

Catalysis of the reaction: allantoin + H2O = allantoate.

Identifier: GO:0004038
Parent terms: is a hydrolase activity, acting on carbon-nitrogen (but not peptide) bonds, in cyclic amides
Aspect: molecular function
Evidence codes: IEA electronic annotation

Genes annotated directly (1):
- XB5950266.L (allantoinase, mitochondrial-like L homeolog): enables, IEA
